Phenotype: decreased number of Rad51 foci during meiotic prophase I
Species: Schizosaccharomyces pombe
Database: PomBase single-locus phenotype annotations
Description: A cell phenotype observed in the vegetative growth phase of the life cycle in which the number of sites at which the protein Rad51 accumulates is lower than normal during prophase of the first meiotic nuclear division.
Identifier: FYPO:0006160
Synonyms: decreased number of Rad51 foci during prophase I; reduced number of Rad51 foci during prophase I
Parent terms: is a abnormal cellular physical quality phenotype

Genes whose perturbation gives this phenotype (1):
- mei4 (DNA-binding forkhead transcription factor, meiotic Mei4): mei4-N136A (amino_acid_mutation, Not assayed or wild type, microscopy) PMID:21449049; mei4delta (deletion, microscopy) PMID:21449049
